TMOD1 (Homo sapiens): relations recorded in curated interaction databases

TMOD1 interacts with ABLIM1 (BioGRID) [PMID 34079125]; ABRA (BioGRID) [PMID 33961781]; ACTB (IntAct/BioGRID) [PMID 26496610, 34079125, 35271311]; ACTG1 (BioGRID) [PMID 35271311]; ADD1 (IntAct/BioGRID) [PMID 26496610]; AGTPBP1 (IntAct/BioGRID) [PMID 26186194, 28514442]; AHCY (IntAct) [PMID 28877994]; ANLN (IntAct/BioGRID) [PMID 26496610, 31586073]; APC (IntAct/BioGRID) [PMID 24412244]; APEX1 (BioGRID) [PMID 28986522]; ARFGAP2 (BioGRID) [PMID 34079125]; ARHGAP21 (BioGRID) [PMID 34079125]; ARHGEF11 (IntAct/BioGRID) [PMID 32203420]; BCAR1 (IntAct) [PMID 28007913]; BIRC8 (BioGRID) [PMID 33961781]; BMI1 (IntAct) [PMID 34316702]; BMPR1B (BIND) [PMID 15761153]; BMT2 (BioGRID) [PMID 33961781]; BUB1 (IntAct/BioGRID) [PMID 24412244]; C2orf49 (BioGRID) [PMID 33961781]; CACNB3 (BioGRID) [PMID 33961781]; CALD1 (BioGRID) [PMID 35271311]; CAPZA2 (IntAct/BioGRID) [PMID 26496610]; CAPZB (BioGRID) [PMID 35271311]; CCDC138 (BioGRID) [PMID 34079125].
TMOD1 interacts with CCDC18 (BioGRID) [PMID 34079125]; CCP110 (BioGRID) [PMID 34079125]; CD93 (BioGRID) [PMID 33961781]; CDH1 (IntAct/BioGRID) [PMID 24412244]; CDK2 (IntAct/BioGRID) [PMID 26496610]; CDKN2A (IntAct/BioGRID) [PMID 24412244]; CENPJ (BioGRID) [PMID 34079125]; CEP131 (BioGRID) [PMID 34079125]; CEP152 (BioGRID) [PMID 34079125]; CFTR (IntAct) [PMID 36012204]; CLEC4E (BioGRID) [PMID 34709727]; COPS5 (IntAct) [PMID 18850735]; CRACD (BioGRID) [PMID 34079125]; CTTN (IntAct) [PMID 28877994]; DAPK1 (IntAct/BioGRID) [PMID 32707033]; DBN1 (IntAct/BioGRID) [PMID 26496610, 33961781]; DCC (IntAct/BioGRID) [PMID 24412244]; DLC1 (IntAct/BioGRID) [PMID 24412244]; DLG5 (BioGRID) [PMID 34079125]; DST (IntAct) [PMID 26496610]; ECPAS (BioGRID) [PMID 34079125]; EFHD2 (BioGRID) [PMID 26344197]; EPB41 (BioGRID) [PMID 34079125]; ERC1 (BioGRID) [PMID 34079125]; ERLEC1 (BioGRID) [PMID 33961781].
TMOD1 interacts with FBXL17 (BioGRID) [PMID 31560077]; FBXW7 (IntAct/BioGRID) [PMID 24412244]; FLII (IntAct/BioGRID) [PMID 26186194, 28514442, 33961781, 34079125]; FLNA (IntAct/BioGRID) [PMID 26496610]; GAS2L1 (BioGRID) [PMID 33961781]; GCC2 (BioGRID) [PMID 34079125]; GKN1 (BioGRID) [PMID 33961781]; GOLGA4 (BioGRID) [PMID 34079125]; GOLGB1 (BioGRID) [PMID 34079125]; GSN (IntAct/BioGRID) [PMID 26186194, 28514442, 33961781]; H4C1 (BioGRID) [PMID 33961781]; H4C11 (BioGRID) [PMID 33961781]; H4C12 (BioGRID) [PMID 33961781]; H4C13 (BioGRID) [PMID 33961781]; H4C14 (BioGRID) [PMID 33961781]; H4C15 (BioGRID) [PMID 33961781]; H4C16 (BioGRID) [PMID 33961781]; H4C2 (BioGRID) [PMID 33961781]; H4C3 (BioGRID) [PMID 33961781]; H4C4 (BioGRID) [PMID 33961781]; H4C5 (BioGRID) [PMID 33961781]; H4C6 (BioGRID) [PMID 33961781]; H4C8 (BioGRID) [PMID 33961781]; H4C9 (BioGRID) [PMID 33961781]; HAUS8 (BioGRID) [PMID 34079125].
TMOD1 interacts with HDLBP (BioGRID) [PMID 36244648]; HLX (BioGRID) [PMID 33961781]; IFI30 (BioGRID) [PMID 33961781]; INTS4P2 (BioGRID) [PMID 33961781]; IQCB1 (BioGRID) [PMID 34079125]; IQGAP1 (IntAct/BioGRID) [PMID 26496610]; KANK2 (BioGRID) [PMID 34079125]; KIAA1671 (BioGRID) [PMID 34079125]; KIF14 (BioGRID) [PMID 34079125]; KIF1C (BioGRID) [PMID 34079125]; KLHL10 (BioGRID) [PMID 33961781]; LIMA1 (IntAct/BioGRID) [PMID 26496610]; LMO7 (BioGRID) [PMID 34079125]; LPAR2 (BioGRID) [PMID 33961781]; LRRC49 (BioGRID) [PMID 34079125]; LRRFIP1 (IntAct/BioGRID) [PMID 26186194, 28514442, 33961781, 34079125]; LRRFIP2 (IntAct/BioGRID) [PMID 26186194, 28514442, 33961781, 34079125]; LSP1 (IntAct/BioGRID) [PMID 28514442]; MACF1 (BioGRID) [PMID 34079125]; MAPRE1 (IntAct/BioGRID) [PMID 26496610]; MLH3 (IntAct/BioGRID) [PMID 24412244]; MPRIP (BioGRID) [PMID 34079125]; MRPS5 (BioGRID) [PMID 33961781]; MYC (BioGRID) [PMID 35013218]; MYH9 (IntAct/BioGRID) [PMID 26496610].
TMOD1 interacts with MYO18A (IntAct/BioGRID) [PMID 26496610]; MYO19 (IntAct/BioGRID) [PMID 26496610]; MYO1B (BioGRID) [PMID 33961781]; MYO1C (IntAct/BioGRID) [PMID 26496610, 33961781]; MYO5B (IntAct/BioGRID) [PMID 26186194, 28514442, 33961781]; MYO5C (IntAct/BioGRID) [PMID 26186194, 26496610, 28514442, 33961781]; NAA40 (BioGRID) [PMID 33961781]; NAPA (IntAct) [PMID 28877994]; NAPG (IntAct) [PMID 28877994]; NDUFA13 (BioGRID) [PMID 33961781]; NEB (BioGRID/HPRD) [PMID 11016930]; NEXN (BioGRID) [PMID 34079125]; NIN (IntAct/BioGRID) [PMID 26186194, 28514442, 33961781]; NTRK1 (BioGRID) [PMID 25921289]; ODC1 (IntAct/BioGRID) [PMID 24412244]; OFD1 (BioGRID) [PMID 34079125]; PAN2 (BioGRID) [PMID 23398456]; PCNT (BioGRID) [PMID 34079125]; PDE7A (BioGRID) [PMID 33961781]; PDLIM7 (IntAct/BioGRID) [PMID 26496610]; PHGDH (IntAct) [PMID 28877994]; PIK3CA (IntAct/BioGRID) [PMID 24412244]; PLEKHA7 (IntAct) [PMID 28877994]; PLEKHG6 (IntAct/BioGRID) [PMID 28514442]; PNO1 (BioGRID) [PMID 33961781].
TMOD1 interacts with PPP1CB (IntAct/BioGRID) [PMID 26496610]; PPP1R9B (BioGRID) [PMID 34079125]; PPP2R5D (BioGRID) [PMID 34079125]; PRKAA2 (BioGRID) [PMID 19616115]; PRNP (BioGRID) [PMID 36543142]; PROK2 (BioGRID) [PMID 33961781]; PSMB10 (BioGRID) [PMID 35271311]; PSMD14 (BioGRID) [PMID 30745168]; RAF1 (BioGRID) [PMID 36244648]; RASL11A (BioGRID) [PMID 33961781]; RECQL4 (BioGRID) [PMID 29229926]; RPL35A (BioGRID) [PMID 33961781]; RPN1 (IntAct) [PMID 28877994]; RPRD1B (IntAct) [PMID 28877994]; RPSA (IntAct) [PMID 28877994]; RRAGB (BioGRID) [PMID 33961781]; RRBP1 (IntAct) [PMID 28877994]; RSPRY1 (IntAct) [PMID 28877994]; SAFB (IntAct) [PMID 28877994]; SCARB2 (IntAct/BioGRID) [PMID 30833792]; SCIN (IntAct/BioGRID) [PMID 26186194, 28514442, 33961781]; SCP2 (BioGRID) [PMID 33961781]; SDC4 (IntAct) [PMID 28877994]; SEC13 (IntAct) [PMID 28877994]; SEC23A (IntAct) [PMID 28877994].
TMOD1 interacts with SEC23B (IntAct) [PMID 28877994]; SEC24C (IntAct) [PMID 28877994]; SEH1L (IntAct) [PMID 28877994]; SEMA7A (IntAct) [PMID 28877994]; SEPHS1 (IntAct) [PMID 28877994]; SEPTIN2 (IntAct) [PMID 28877994]; SEPTIN7 (IntAct) [PMID 28877994]; SERPINH1 (IntAct) [PMID 28877994]; SET (IntAct) [PMID 28877994]; SETD1A (IntAct) [PMID 28877994]; SF1 (IntAct) [PMID 28877994]; SFPQ (IntAct) [PMID 28877994]; SGF29 (IntAct) [PMID 28877994]; SGTA (IntAct) [PMID 28877994]; SH3GL1 (IntAct) [PMID 28877994]; SH3KBP1 (IntAct) [PMID 28877994]; SHKBP1 (IntAct) [PMID 28877994]; SIPA1L3 (IntAct) [PMID 28877994]; SLBP (IntAct) [PMID 28877994]; SLC25A41 (BioGRID) [PMID 33961781]; SMAD2 (BioGRID) [PMID 33961781]; SMN1 (IntAct) [PMID 28877994]; SMN2 (IntAct) [PMID 28877994]; SMTN (IntAct) [PMID 28877994]; SNRNP70 (IntAct) [PMID 28877994].
TMOD1 interacts with SNW1 (IntAct) [PMID 28877994]; SNX1 (IntAct/BioGRID) [PMID 26186194, 28514442, 33961781]; SNX9 (IntAct) [PMID 28877994]; SORBS1 (IntAct) [PMID 28877994]; SORBS2 (IntAct) [PMID 28877994]; SPINT1 (IntAct) [PMID 28877994]; SPTAN1 (IntAct/BioGRID) [PMID 28877994, 34079125]; SPTBN1 (IntAct) [PMID 28877994]; SQSTM1 (IntAct) [PMID 28877994]; SRC (IntAct) [PMID 28877994]; SRRM2 (IntAct) [PMID 28877994]; SRRT (IntAct) [PMID 28877994]; SSR1 (IntAct) [PMID 28877994]; STOML2 (IntAct) [PMID 28877994]; STON2 (IntAct) [PMID 28877994]; STRN (BioGRID) [PMID 34079125]; STRN4 (BioGRID) [PMID 34079125]; SVIL (BioGRID) [PMID 34079125]; SYNPO (IntAct/BioGRID) [PMID 26496610]; TACC1 (BioGRID) [PMID 34079125]; TBC1D4 (IntAct/BioGRID) [PMID 26186194, 28514442, 33961781]; TFAP2A (BioGRID) [PMID 33961781]; TGFBR1 (BIND) [PMID 15761153]; TLR2 (IntAct/BioGRID) [PMID 24412244]; TMSB10 (HPRD) [PMID 14741341].
TMOD1 interacts with TPGS1 (BioGRID) [PMID 34079125]; TPM1 (BioGRID) [PMID 34079125]; TPM3 (BioGRID/HPRD) [PMID 10871039, 34079125]; TPM4 (BioGRID) [PMID 34079125]; TSC1 (BioGRID) [PMID 34079125]; TUBB2A (BioGRID) [PMID 34079125]; TXNL1 (BioGRID) [PMID 34079125]; USP14 (BioGRID) [PMID 30425250]; VAV1 (IntAct/BioGRID) [PMID 32203420]; VMP1 (IntAct/BioGRID) [PMID 30833792]; WARS1 (BioGRID) [PMID 26344197]; WDR45 (BioGRID) [PMID 34079125]; ZMYND19 (BioGRID) [PMID 33961781].